Organism: Homo sapiens
Source: Probes & Drugs

Targets (5):
- AMPC: biochemical pActivity 6.15
- HPGD (15-hydroxyprostaglandin dehydrogenase): biochemical pActivity 4.75
- SMN1 (survival of motor neuron 1, telomeric): biochemical pActivity 4.65
- TGR: biochemical pActivity 4.3
- TP53 (tumor protein p53): biochemical pActivity 4.7

Compound: WAY-309580
